Organism: Macaca mulatta
Source: Gene Ontology annotations
Aspect: biological process
Evidence codes: IEA electronic annotation

Genes annotated directly (1):
- PAX2 (paired box 2): involved in, IEA

GO term: regulation of metanephros size
Any process that modulates the size of a metanephric kidney.
Identifier: GO:0035566
Synonyms: regulation of metanephric kidney size
Parent terms: is a regulation of kidney size; part of metanephros morphogenesis
